succinyl-CoA metabolic process
Drosophila melanogaster, Gene Ontology annotations

The chemical reactions and pathways involving succinyl-CoA, a compound composed of the monovalent acyl group 3-carboxypropanoyl, derived from succinic acid by loss of one OH group, linked to coenzyme A.

Identifier: GO:0006104
Synonyms: succinyl-CoA metabolism
Parent terms: is a acyl-CoA metabolic process
Child terms with annotated genes: succinyl-CoA biosynthetic process (4)
Aspect: biological process
Evidence codes: IBA biological aspect of ancestor; IEA electronic annotation

Genes annotated directly (2):
- ScsbetaA (Succinyl-coenzyme A synthetase beta subunit, ADP-forming): involved in, IBA
- ScsbetaG (Succinyl-coenzyme A synthetase beta subunit, GDP-forming): involved in, IEA; IBA

Further genes annotated to more specific terms (4):
- Dld
- CG33791 (uncharacterized protein)
- Ogdh (Oxoglutarate dehydrogenase)
- CG5214 (uncharacterized protein)
